# large intestine smooth muscle circular layer

Organism: Mus musculus
Source: Alliance of Genome Resources curated wild-type expression
Aspect: anatomical structure

Genes expressed here (2):
- Acta2 (actin alpha 2, smooth muscle, aorta): (TS28, immunohistochemistry) PMID:37278766
- Carmn (cardiac mesoderm enhancer-associated non-coding RNA): (TS28, knock-in reporter) PMID:34694145

Identifier: EMAPA:37558
Parent terms: is a intestine smooth muscle circular layer; part of large intestine smooth muscle
